GO term: L-aspartate biosynthetic process
Species: Dictyostelium discoideum
Database: Gene Ontology annotations
Description: The chemical reactions and pathways resulting in the formation of aspartate, the anion derived from aspartic acid, 2-aminobutanedioic acid.
Identifier: GO:0006532
Synonyms: aspartate anabolism; aspartate biosynthesis; aspartate formation; aspartate synthesis
Parent terms: is a aspartate metabolic process; is a aspartate family amino acid biosynthetic process; is a dicarboxylic acid biosynthetic process
Aspect: biological process
Evidence codes: ISS sequence or structural similarity

Genes annotated directly (2):
- aatA (aspartate aminotransferase): acts upstream of or within, ISS
- aatB (aspartate aminotransferase): acts upstream of or within, ISS
